BALANOL
Homo sapiens, DGIdb

Targets (13):
- GRK6 (G protein-coupled receptor kinase 6): inhibitor; GuideToPharmacology
- GRK1 (G protein-coupled receptor kinase 1): inhibitor; GuideToPharmacology
- PRKCH (protein kinase C eta): inhibitor; GuideToPharmacology
- PRKCZ (protein kinase C zeta): inhibitor; GuideToPharmacology
- PRKCD (protein kinase C delta): inhibitor; GuideToPharmacology
- GRK4 (G protein-coupled receptor kinase 4): inhibitor; GuideToPharmacology
- PRKCE (protein kinase C epsilon): inhibitor; GuideToPharmacology
- GRK2 (G protein-coupled receptor kinase 2): inhibitor; GuideToPharmacology
- PRKCA (protein kinase C alpha): inhibitor; GuideToPharmacology
- PRKCG (protein kinase C gamma): inhibitor; GuideToPharmacology
- GRK7 (G protein-coupled receptor kinase 7): inhibitor; GuideToPharmacology
- PRKCB (protein kinase C beta): inhibitor; GuideToPharmacology
- GRK3 (G protein-coupled receptor kinase 3): inhibitor; GuideToPharmacology
